Organism: Homo sapiens
Source: ChEA3 tissue library, brain
Content: genes co-expressed with the factor in samples of this tissue

Co-expressed genes (300):
ANKRD10 CNOT9 CTD-2301A4.1 IGKV2D-28 AC098592.7 OR56B2 PCMTD1P1 PIP TUBA1A THRAP3 C1QTNF2 RP11-572P18.1 DPYSL2 SERPINB4 YIPF7 DDX5 RDH16 LDHB DCLRE1C LDHAL6CP OR5M12P EIF4E ACSM2A AP002962.1 CASP2
IGFL4 IDH1 NUP107 SRSF6 TOB1 RPL7 ZNF286A RP11-526A4.1 CSNK1A1 PSMB5 ARID2 SLC22A25 B3GALT1 HAUS6P2 CREB5 AC130360.8 NUSAP1 MMADHC CASP14 ZNF603P AKR1B15 MAPK1IP1L SOX9 ZC3H12C DMRT3
WEE1 MIR9-1HG ADNP RP11-515E23.1 SF3B1 SLC22A16 VPS50 STT3A C3orf49 KLHL28 POGLUT1 LSM12 PPP6R3 PHIP PTBP2 SYNE2 XRRA1 SLC35F1 RP1-76C18.1 HTRA4 POGZ EEF1A1P5 FAM117B ARMCX6 EFCAB3
TMEM236 GNAI3 RP5-1021I20.4 MTPAP EEF1A1P6 RP4-635E18.9 HBP1 TNFRSF9 INSL6 AL365202.1 NBPF14 TECRL ZNF518B RANBP17 SRGAP2C MTF2 TGFBR1 INO80D AGO1 TIGD1 C6orf62 TMEM33 ETNK1 MAP3K1 RP11-286N22.8
SNRPGP10 H3-3B PSMA2 PATE4 ANKLE1 MCOLN3 CHP1 HAT1 RRM1 LCLAT1 PGM3 TCF4 RP11-307A17.2 ADH4 SBNO1 BNIP3L CORO1C GGNBP1 GAPDHP14 KIF23 TUBB SOX4 ARHGAP15 FAM110B C9orf72
TEX35 THUMPD1 TMPRSS11B DDX3Y ALPK1 PCMTD1 NBPF10 HSPE1-MOB4 TP53BP1 NUP43 PTPN7 WTAP ARGFXP2 APOL4 SRSF3 SRSF10 ACSM2B RP11-673C5.1 NCKAP1L C3orf70 HMGN4 CHP2 RP11-507M3.1 RP11-453N18.1 LINC02898
GALR1 EIF3E MPPED2 ANKRD20A19P DRC3 PTGFRN RO60 IYD HTN1 FAM111A INSR ZNF226 DELEC1 PARP15 BCAP31P2 GTSF1 PPP1CB GADL1 SRGAP2B MDM4 MMS22L XRCC5 EYA3 SSBP2 DDX47
TSC22D2 STON2 ZNF22 SAR1A STMN1 RP11-460G11.2 FANCD2 TMEM41B GLYATL1 BAG4 RAD51B AASS CDH12P2 FDFT1 GAPDH RP11-98J23.2 GSTP1 CBX5 TIA1 RARS2 SDCBP MORF4L1 CLEC17A CLK1 TCF12
CAPZA1 DMTF1 TMEM209 IGDCC4 CCND2 ZNF660 CTD-2554C21.2 OCLN UBA3 NONO SGPL1 PIAS1 SALL3 RP11-99A14.1 PDPR SLC39A9 PRDM14 HSF2 HTN3 C1QTNF9 WFDC11 TPH2 ACTG1P24 PPIP5K2 CEP162
KMT2C GBP6 NXNL2 BARD1 BCLAF1 RP11-500M8.7 GAPDHP40 OLA1P3 RP11-153M7.3 SACK1F RSPRY1 ORC3 CCT8 NOTO RBM4 CKS2 ILK SLFN12L EXOC3L4 MCTP2 CABP4 HIBCH C1orf56 MARCHF6 BZW1
MED23 WASHC4 RGPD5 SEC22B REST TPI1 LAMTOR3P2 RP11-386I23.1 SUPT16H LINS1 SKIDA1 PRKD3 GSTM2 RP11-568K15.1 COX15 NIBAN3 LYL1 MIER1 TLK1 LCOR NDC80 NFIA NHSL1 BMS1P1 EIF4EP1
RP11-74M13.4 IVNS1ABP ATP6V0D2 RIMKLB INSRR MAGED2 TCF23 TPCN2 COLEC11 SIGLEC11 WSB1 ATF2 GTF2B RBPJ MYNN TAS2R12P MYOM3 CYP4F11 UGT1A1 PTPRZ1 EEF1A1P9 PLEKHH2 MRPL42 WNK3 THOC2

Transcription factor: ZNF410 (zinc finger protein 410)
